PSEUDOHYPOALDOSTERONISM, TYPE IID
Homo sapiens, DisGeNET, all sources

UMLS: C3469605
Class: Disease or Syndrome

Score 0.3 or more (1):
KLHL3

Score below 0.1, mostly text-mined (12):
- WNK4 (WNK lysine deficient protein kinase 4)
- CUL3 (cullin 3)
- WNK1 (WNK lysine deficient protein kinase 1)
- SLC12A3 (solute carrier family 12 member 3)
- SLC12A1 (solute carrier family 12 member 1)
- CFTR (CF transmembrane conductance regulator)
- GABPA (GA binding protein transcription factor subunit alpha)
- KCNMA1 (potassium calcium-activated channel subfamily M alpha 1)
- NFE2L2 (NFE2 like bZIP transcription factor 2)
- STK24 (serine/threonine kinase 24)
- MED7 (mediator complex subunit 7)
- TRPV5 (transient receptor potential cation channel subfamily V member 5)
